# PIGO

Organism: Homo sapiens
Source: miEAA, NPInter mature

microRNAs (27):
hsa-miR-485-3p, hsa-miR-520b-3p, hsa-miR-626, hsa-miR-520c-3p, hsa-miR-328-3p, hsa-miR-512-3p, hsa-miR-6884-5p, hsa-miR-520a-3p, hsa-miR-3197, hsa-miR-1203, hsa-miR-345-5p, hsa-miR-4268, hsa-miR-302b-3p, hsa-miR-520e-3p, hsa-miR-373-3p, hsa-miR-302e, hsa-miR-185-3p, hsa-miR-153-3p, hsa-miR-520d-3p, hsa-miR-1226-3p, hsa-miR-637, hsa-miR-372-3p, hsa-miR-302c-3p, hsa-miR-302a-3p, hsa-miR-302d-3p,
hsa-miR-324-3p, hsa-miR-2276-3p
